# Inositol Metabolism

Organism: Rattus norvegicus
Source: PathWhiz, Enrichment Map gene sets
Note: members projected from human orthologs

Genes (11):
Bpnt2, Vac14, Pik3c3, Cct3, Plcb4, Ptpmt1, Becn1, Synj1, Isyna1, Ipmk, Impa1

Identifier: PW088478
